# mitochondrial electron transport, succinate to ubiquinone (GO:0006121)

Organism: Mus musculus
Source: miEAA, GO Annotations indirect mature

microRNAs (1):
- mmu-miR-7b-5p
